Organism: Homo sapiens
Source: miEAA, HMDD precursor

microRNAs (2):
- hsa-mir-340
- hsa-mir-214

microRNA set: Pediatric Osteosarcoma
